conjugation with cellular fusion
Nakaseomyces glabratus CBS 138, Gene Ontology annotations

A conjugation process that results in the union of cellular and genetic information from compatible mating types. An example of this process is found in Saccharomyces cerevisiae.

Identifier: GO:0000747
Parent terms: is a sexual reproduction
Child terms with annotated genes: karyogamy involved in conjugation with cellular fusion (2); nuclear migration involved in conjugation with cellular fusion (1); cytogamy (6); pheromone response MAPK cascade (3); mating projection tip cell wall disassembly (3)
Aspect: biological process
Evidence codes: IEA electronic annotation

Genes annotated directly: acts upstream of or within, IEA (6):
CAGL0B03619g, RAS1, FPR1, CAGL0K01133g, STE6, CAGL0I03498g

Further genes annotated to more specific terms (12):
CAGL0H10120g, CAGL0G02827g, CAGL0L09020g, CAGL0K02783g, CAGL0M04565g, CAP2, CAGL0H09438g, PFY1, CAGL0I00484g, FUS3, CAGL0F00671g, MFA2
